Fukomys sp. choma: curated Gene Ontology annotations
Source: UniProt-GOA
Evidence codes: ISS sequence or structural similarity

mitochondrial inner membrane (cellular component, GO:0005743)
- MT-CYB (Cytochrome b): located in, ISS
